# ZNF449 (zinc finger protein 449) (part 1 of 3)

Organism: Homo sapiens
Source: GTRD 20.06
Method: at least one ChIP-seq meta-cluster of the factor in the promoter, -1000 to +100 bp from the transcription start site

Bound genes (5884):
A2M, A2ML1, A4GNT, AA06, AADAT, AAGAB, AARS2, AARSD1, AASDH, AATBC, AATF, ABCA15P, ABCA4, ABCB4, ABCB8, ABCB9, ABCC10, ABCC5-AS1, ABCC8, ABCC9, ABCF1, ABHD11, ABHD16A, ABHD2, ABI2,
ABI3BP, ABLIM1, ABRAXAS1, ABRAXAS1P1, ABT1, ABTB3, AC002401.3, AC002401.4, AC002472.1, AC002553.2, AC002558.3, AC003084.1, AC003102.1, AC004148.1, AC004233.1, AC004241.4, AC004832.4, AC004839.2, AC004895.1, AC004943.1, AC005256.1, AC005537.1, AC005696.1, AC005736.2, AC005785.1,
AC006116.4, AC006116.9, AC006148.1, AC006504.7, AC007036.2, AC007126.1, AC007390.2, AC007494.2, AC007570.1, AC007599.2, AC007620.2, AC007688.3, AC007731.3, AC007786.3, AC008083.3, AC008115.4, AC008250.1, AC008395.1, AC008406.3, AC008507.2, AC008572.1, AC008581.1, AC008592.2, AC008805.2, AC008885.2,
AC008895.1, AC008957.3, AC008992.1, AC009097.3, AC009097.4, AC009118.1, AC009120.2, AC009133.2, AC009163.6, AC009163.7, AC009166.1, AC009229.1, AC009309.1, AC009511.2, AC009654.1, AC009743.1, AC010181.2, AC010198.1, AC010547.2, AC010634.1, AC010680.1, AC010761.2, AC010761.5, AC010883.1, AC010976.1,
AC010983.1, AC011445.2, AC011474.2, AC011483.1, AC011498.1, AC011498.6, AC011524.2, AC011601.1, AC011700.1, AC011816.2, AC011824.4, AC012170.2, AC012213.4, AC012321.1, AC012368.1, AC012645.2, AC013472.2, AC013480.1, AC013565.3, AC015802.3, AC015908.4, AC016027.1, AC016229.1, AC016257.1, AC016831.1,
AC016877.3, AC016907.2, AC018553.2, AC018680.1, AC018761.3, AC020914.1, AC021483.1, AC021549.1, AC022007.1, AC022144.1, AC022201.2, AC022336.2, AC022441.2, AC022523.1, AC022558.1, AC022784.6, AC023034.1, AC023137.1, AC023158.2, AC023310.4, AC023509.3, AC024267.6, AC024361.3, AC024610.2, AC025178.1,
AC025257.1, AC025265.3, AC025366.1, AC025423.4, AC025437.3, AC025465.3, AC025754.1, AC026358.1, AC026369.2, AC026470.2, AC026688.2, AC026787.1, AC026992.1, AC027279.1, AC027281.1, AC027307.1, AC027343.1, AC027458.1, AC027682.3, AC027682.4, AC036222.1, AC048382.1, AC051649.1, AC053503.5, AC060766.4,
AC062004.1, AC064852.1, AC066613.1, AC067969.2, AC068418.1, AC068888.2, AC069234.2, AC069437.1, AC073283.2, AC073314.1, AC073641.1, AC073941.1, AC074029.3, AC074050.2, AC074212.1, AC078850.2, AC078880.1, AC078883.2, AC078906.1, AC078922.1, AC079305.1, AC079349.1, AC083880.1, AC084125.3, AC084211.1,
AC084346.1, AC087164.1, AC087392.5, AC087620.1, AC087633.1, AC090398.1, AC090503.1, AC090503.2, AC090519.2, AC090912.3, AC091059.1, AC091212.1, AC091769.2, AC091917.3, AC092071.1, AC092112.1, AC092435.1, AC092590.1, AC092757.3, AC092802.2, AC092818.1, AC092832.2, AC093158.1, AC093227.1, AC093620.1,
AC093725.1, AC096736.2, AC097065.2, AC099066.1, AC099554.1, AC100778.3, AC100848.1, AC103591.3, AC103702.1, AC103719.1, AC104123.1, AC104187.1, AC104211.3, AC104365.2, AC104458.1, AC104695.3, AC104836.1, AC104984.5, AC104985.1, AC105020.1, AC105046.1, AC105384.1, AC106706.1, AC107072.1, AC107294.3,
AC108142.1, AC108449.2, AC108868.1, AC109597.2, AC110023.1, AC112491.1, AC113192.3, AC113194.1, AC113382.2, AC114271.1, AC114284.1, AC116021.1, AC118553.1, AC122108.2, AC124067.1, AC124067.4, AC124276.1, AC124290.2, AC125494.1, AC126177.3, AC127024.3, AC128687.2, AC128707.1, AC134682.1, AC135279.4,
AC137630.2, AC137630.3, AC138207.4, AC138331.1, AC139493.2, AC144521.1, AC145207.6, AC243312.1, AC243654.1, AC244021.2, AC244250.1, AC244517.1, AC245014.1, AC245088.2, AC245452.5, ACAA1, ACACA, ACADM, ACAP3, ACBD7, ACCS, ACIN1, ACLY, ACOT11, ACOT7,
ACOX1, ACR, ACSL3, ACSL4, ACSS3, ACTG1P23, ACTL6A, ACTMAP, ACTN1, ACTN1-DT, ACTN3, ACTR1B, ACTR8, ACVR2A, ACYP1, ACYP2, ADA, ADAM10, ADAM22, ADAM7, ADAMTS10, ADAMTS19, ADAMTS3, ADAMTS6, ADAMTS7P3,
ADAMTS8, ADAMTSL5, ADAP1, ADAP2, ADAT2, ADCY1, ADCY10, ADD1, ADGB, ADGB-DT, ADGRF3, ADGRG1, ADGRG6, ADGRG7, ADGRL1, ADGRL2, ADGRV1, ADIG, ADNP, ADORA1, ADPGK, ADRA1D, ADRA2A, ADRM1, ADSL,
ADSS1, ADSS2, ADTRP, AF015720.1, AF181450.1, AFAP1, AFDN, AFF1, AFF4, AGAP3, AGBL4, AGGF1P4, AGGF1P6, AGK, AGK-DT, AGPS, AGXT2, AHNAK, AHRR, AHSP, AJUBA, AK2, AK3, AK3P7, AKAP1,
AKAP10, AKAP11, AKAP12, AKAP13, AKAP4, AKAP7, AKIRIN2, AKR1B1, AKR1C4, AKT1S1, AKT2, AKTIP, AL022313.2, AL022328.3, AL023584.2, AL023806.1, AL023806.2, AL031595.2, AL031687.1, AL031985.3, AL032821.1, AL034347.1, AL035415.1, AL049594.1, AL049651.2,
AL049796.1, AL049840.6, AL050343.2, AL079343.1, AL096814.1, AL109811.4, AL109954.1, AL109976.1, AL121985.1, AL132640.3, AL132656.2, AL132857.1, AL133167.1, AL133304.2, AL133346.1, AL133445.2, AL136301.1, AL136369.2, AL137009.1, AL137127.1, AL137798.1, AL138690.1, AL138899.1, AL139327.2, AL157392.3,
AL157392.5, AL157400.5, AL157831.2, AL158211.3, AL161747.2, AL161756.1, AL161757.5, AL161937.1, AL162171.1, AL162430.2, AL162591.2, AL163953.1, AL352977.2, AL352984.1, AL353746.1, AL353780.1, AL353804.2, AL354893.2, AL355102.3, AL355297.2, AL356289.1, AL356310.1, AL356859.1, AL357140.2, AL357314.1,
AL357832.1, AL358176.1, AL359182.1, AL359710.1, AL359711.2, AL359921.1, AL360012.1, AL360093.1, AL360181.4, AL360268.2, AL365436.2, AL390243.1, AL391095.1, AL391645.1, AL391704.2, AL392046.1, AL392089.1, AL449423.1, AL450263.1, AL512288.1, AL512604.3, AL513304.1, AL583722.1, AL590422.1, AL590490.1,
AL591212.1, AL592431.1, AL592435.2, AL606970.1, AL627171.1, AL645465.1, AL672277.1, AL713965.1, AL731566.3, AL929288.1, ALDH16A1, ALDH1L1, ALDH3A1, ALDH6A1, ALDH7A1, ALDOA, ALG13, ALG5, ALOX12P2, ALPK1, ALPP, ALYREF, AMBRA1, AMER3, AMMECR1,
AMN1, AMOT, AMPD2, AMPD3, AMT, ANAPC11, ANG, ANGPTL2, ANGPTL4, ANK2-AS1, ANKAR, ANKHD1, ANKRA2, ANKRD11, ANKRD12, ANKRD18B, ANKRD20A5P, ANKRD20A8P, ANKRD24, ANKRD26, ANKRD34A, ANKRD36B, ANKRD36BP1, ANKRD36BP2, ANKRD36C,
ANKRD40, ANKRD44-IT1, ANKRD46, ANKRD6, ANKRD63, ANKRD7, ANKS1B, ANKS3, ANO10, ANO4, ANP32A, ANTKMT, ANXA4, ANXA6, AP000146.1, AP000345.2, AP000350.5, AP000692.1, AP000781.1, AP000894.4, AP001020.2, AP001350.1, AP001363.2, AP001439.1, AP001595.1,
AP001619.1, AP001619.2, AP003115.1, AP003174.1, AP005057.1, AP005329.3, AP005432.2, AP005436.2, AP005899.1, AP1AR, AP1B1, AP1G1, AP2A1, AP2A2, AP3M2, AP4B1, AP4M1, AP5M1, AP5S1, AP5Z1, APAF1, APBA3, APBB1, APBB2, APBB3,
APC, APEX1, APIP, APOF, APOOL, APP, AQP11, ARAP1, ARAP3, ARB2A, AREG, AREL1, ARF1, ARFGAP2, ARHGAP10, ARHGAP22, ARHGAP28, ARHGAP31-AS1, ARHGAP32, ARHGAP35, ARHGAP42, ARHGEF10L, ARHGEF11, ARHGEF12, ARHGEF2,
ARHGEF28, ARHGEF33, ARHGEF37, ARID1B, ARID3B, ARID4B, ARIH1, ARK2N, ARL1, ARL10, ARL16, ARL2BPP5, ARL5AP3, ARLNC1, ARMC3, ARMC8, ARMCX4, ARNT, ARPC1A, ARPC4, ARPC4-TTLL3, ARPIN, ARPIN-AP3S2, ARRB2, ARRDC1-AS1,
ARRDC3, ARRDC3-AS1, ARSG, ART3, ART5, ASAH1, ASAH2, ASB5, ASCC1, ASCC3, ASH1L, ASH2L, ASL, ASNS, ASPHD2, ASPM, ASPSCR1, ASTE1, ASXL1, ATAD2, ATAD5, ATE1, ATF2, ATF3, ATF7,
ATG10, ATG101, ATG12, ATG13, ATG16L2, ATG4B, ATG5, ATG7, ATIC, ATL2, ATM, ATMIN, ATOSA, ATP11A, ATP11C, ATP1A1, ATP1A3, ATP1B1, ATP23, ATP2B2, ATP5F1B, ATP5F1C, ATP5MC3, ATP5MK, ATP5PD,
ATP5PF, ATP6AP2, ATP6V0A1, ATP6V0E2, ATP6V0E2-AS1, ATP6V1A, ATP6V1D, ATP6V1G3, ATP6V1H, ATP8A1, ATP9A, ATPAF1, ATRAID, ATRX, ATXN1, ATXN10, ATXN2, ATXN2L, ATXN7L1, ATXN8OS, AUTS2, AVIL, AVPR1A, AVPR1B, AVPR1B-DT,
AXDND1, AZGP1P1, AZIN1, B2M, B3GALNT2, B3GALT5, B4GALT1-AS1, B4GALT2, B4GALT3, B4GAT1, B4GAT1-DT, B9D1, BACE1, BACE2, BACH1-IT1, BAG3, BAG5, BAG6, BAHCC1, BAIAP3, BASP1, BASP1-AS1, BAX, BAZ2B, BBC3,
BBOX1, BBS10, BBS4, BCAP29, BCAR1, BCAR3, BCAS1, BCAS3, BCAT1, BCCIP, BCDIN3D-AS1, BCL10, BCL11A, BCL2L11, BCL2L13, BCL7B, BCL7C, BCL9L, BCLAF1, BCOR, BCR, BCS1L, BDH1, BDNF, BDP1,
BEGAIN, BEND6, BET1, BEX5, BFSP1, BHLHE40, BICDL1, BIN1, BIRC3, BISPR, BLK, BLM, BLNK, BLOC1S1, BLTP3B, BLTP3B-DT, BLVRA, BLZF1, BMI1P1, BMP6, BMX, BNC2, BNIP2, BOD1, BOLA1,
BPIFA4P, BPTF, BRAP, BRCA1, BRCA2, BRCC3, BRD2, BRD8, BRF1, BRIX1, BRK1, BRPF1, BRS3, BRWD1, BRWD3, BSND, BST2, BTAF1, BTBD6, BTBD7, BTF3, BTF3L4, BTK, BTN2A3P, BTN3A1,
BTN3A3, BUB3, BZW1, C10orf120, C10orf95-AS1, C11orf16, C11orf65, C12orf42, C12orf57, C13orf46, C14orf119, C14orf180, C14orf93, C15orf61, C15orf62, C16orf46-AS1, C16orf95, C16orf95-DT, C18orf32, C19orf44, C1D, C1GALT1C1L, C1orf159, C1orf53, C1QB,
C1QBP, C1QL3, C1QTNF1, C1QTNF6, C1S, C22orf39, C2CD3, C2orf76, C2orf92, C3orf38, C3orf80, C4orf33, C5orf22, C5orf34, C5orf47, C6orf136, C6orf52, C6orf58, C6orf89, C7orf25, C8A, C8G, C8orf34, C8orf76, C8orf89,
C9orf78, CA1, CA11, CA13, CA2, CA5B, CAB39, CAB39L, CABIN1, CABP4, CACFD1, CACHD1, CACNA1A, CACNA1D, CACNA1E, CACNA2D1, CACNA2D3, CACNB3, CACNB4, CACNG2, CACNG5, CACNG8, CACYBP, CADM1, CADPS,
CALB2, CALCOCO1, CALHM2, CALM2, CALML3, CALR3, CALU, CAMK1D, CAMK2N1, CAMP, CANT1, CAPN15, CAPN3, CAPNS1, CAPRIN2, CAPZB, CARHSP1, CARS2, CASC2, CASK, CASP6, CASP8, CASP9, CAST, CASTOR1,
CASZ1, CATSPERD, CATSPERE, CAV1, CAV2, CAV2-DT, CAVIN4, CBFA2T2, CBFB, CBLB, CBLIF, CBLN1, CBX1, CCAR2, CCBE1, CCDC12, CCDC127, CCDC136, CCDC137, CCDC159, CCDC167, CCDC186, CCDC196, CCDC24, CCDC25,
CCDC28B, CCDC30, CCDC33, CCDC6, CCDC71, CCDC74B, CCDC77, CCDC88A, CCDC88C, CCDC91, CCDC97, CCL2, CCL28, CCL5, CCN1, CCNB2, CCNB3, CCND2, CCND3, CCNE1, CCNE2, CCNH, CCNI, CCNK, CCNL2,
CCNT1, CCPG1, CCR10, CCR2, CCSAP, CCSER1, CCT4, CCT6B, CCT8, CD101-AS1, CD160, CD163, CD163L1, CD164, CD247, CD27-AS1, CD2AP, CD300LF, CD300LG, CD37, CD55, CD82, CD96, CD99L2, CDC14A,
CDC20, CDC20-DT, CDC27, CDC37, CDC37L1, CDC37L1-DT, CDC42BPA, CDC42SE2, CDC50A, CDC73, CDCA2, CDCA4P3, CDCA7, CDCA7L, CDCP2, CDH1, CDH19, CDH24, CDH3-AS1, CDH4, CDH6, CDH8, CDIP1, CDK11B, CDK13,
CDK5R1, CDK5RAP1, CDK5RAP3, CDK6, CDK9, CDKL5, CDKN1B, CDKN2A, CDKN2B, CDKN2C, CDNF, CDYL, CEBPA-DT, CEBPG, CELF1, CELF2, CELF6, CELP, CEMIP2, CENPF, CENPI, CENPM, CENPN, CENPQ, CENPS,
CENPT, CENPUP2, CENPV, CEP104, CEP128, CEP152, CEP162, CEP170, CEP19, CEP350, CEP57L1, CEP76, CEP83, CEP83-DT, CEP85, CERS2, CERS4, CERS6, CERS6-AS1, CERT1, CETN3-AS1, CFAP119, CFAP206, CFAP210, CFAP251,
CFAP418, CFAP43, CFAP44, CFAP53P1, CFAP54, CFAP61, CFAP74, CFAP77, CFAP97D1, CFDP1, CFH, CFLAR, CGGBP1, CGRRF1, CHCHD1, CHCHD2, CHCHD6, CHD2, CHD3, CHD6, CHD7, CHD8, CHD9, CHFR, CHI3L1,
CHILL1, CHIT1, CHKB, CHKB-DT, CHM, CHML, CHMP3, CHMP4B, CHN2, CHP1, CHRM3, CHRNA9, CHRNG, CHST11, CHSY1, CHUK, CHURC1, CHURC1-FNTB, CIAO3, CIART, CIDECP1, CIMIP6, CINP, CIR1P3, CIRBP,
CISTR, CIZ1, CKMT2-AS1, CLASP1, CLASP2, CLC, CLCN1, CLCN3, CLCN5, CLDN16, CLDND2, CLECL1P, CLIC1, CLIC4, CLIP1, CLK1, CLNS1A, CLPSL2, CLPX, CLTA, CLTC, CLU, CLUH, CLUHP6, CLVS2,
CMARR, CMC1, CMTM3, CMTR1, CNGA1, CNIH4, CNKSR1, CNKSR3, CNOT10, CNOT11, CNOT12, CNOT6, CNOT7, CNOT8, CNPY4, CNTN3, CNTN4, CNTNAP1, CNTNAP2, CNTROB, COA1, COA7, COA8, COG3, COG5,
COG8, COL10A1, COL12A1, COL13A1, COL1A1, COL1A2, COL21A1, COL26A1, COL4A1, COL4A3, COL6A5, COL9A1, COL9A2, COLGALT2, COMMD1, COPA, COPG1, COPG2, COPS2, COPS3, COPS4, COPS6, COPS7B, COQ10A, COQ10B,
COQ2, COQ8B, CORO2A, COX10, COX10-DT, COX15, COX20, COX6B2, COX8A, COXFA4, CPA3, CPA4, CPAP, CPD, CPEB1, CPEB1-AS1, CPNE1, CPNE8, CPOX, CPSF3, CPSF4, CPT2, CPVL, CPXCR1, CRBN,
CREB5, CREM, CRIP2, CRISP1, CRLF3, CROCC2, CROCCP2, CROCCP3, CRTAP, CRYBA2, CRYBG1, CRYBG3, CRYM, CRYZL1, CSDE1, CSF3R, CSMD2, CSNK1E, CSNK1G1, CSNK1G2, CSNK2A2, CSNK2B, CSPG4BP, CSRNP2, CST13P,
CSTB, CTDNEP1, CTDSP2, CTDSPL2, CTIF, CTNNA1, CTNNA1-AS1, CTNNA3, CTNNB1, CTNNBIP1, CTNNBIP1-AS1, CTNNBL1, CTNND2, CTSS, CTSV, CTTNBP2, CUL2, CUL9, CUTA, CUX1, CXCL12, CXCL16, CXCL2, CXorf49C, CXXC5,
CYB5B, CYB5R3, CYLD, CYLD-AS2, CYP11A1, CYP19A1, CYP1B1, CYP26A1, CYP27B1, CYP2A6, CYP2A7P2, CYP2AC1P, CYP2B6, CYP2C9, CYP2R1, CYP3A4, CYP4F22, CYREN, CYRIA, CYRIB, CYTH1, CYTH2, DAAM1, DAB2, DACT1,
DAPK3, DARS1, DARS1-AS1, DAXX, DAZAP2, DBT, DBX2, DCAF15, DCAF8L2, DCAKD, DCBLD2, DCC, DCDC1, DCLK2, DCLRE1B, DCLRE1C, DCN, DCP1B, DCTN1, DCUN1D2, DCUN1D3, DCUN1D4, DCUN1D5, DDAH2, DDB1,
DDHD1, DDIT3, DDR2, DDX11L10, DDX17, DDX3P2, DDX3X, DDX41, DDX42, DDX46, DDX50, DDX51, DDX52, DDX60L, DECR1, DEFA11P, DEFB118, DEFB126, DEFB136, DEK, DELE1, DENND1A, DENND2B, DENND4A, DENND5A,
DEPDC1, DERL2, DESI2, DET1, DFFB, DGKA, DGKD, DGKG, DGKH, DGUOK, DHDDS, DHRS13, DHRS4L1, DHRS7B, DHX15, DHX30, DHX38, DHX58, DIAPH1, DIAPH1-AS1, DIAPH3, DICER1, DIPK1C, DIRC3, DISC1,
DIXDC1, DKC1, DLD, DLG2, DLGAP1, DLGAP4, DLL4, DLX1, DLX2, DLX2-DT, DLX5, DMAP1, DMD, DMKN, DMRTC2, DMTN, DMXL1, DNAAF5, DNAH14, DNAH17, DNAH2, DNAH5, DNAH6, DNAH8, DNAH9,
DNAI1, DNAI7, DNAJA1P4, DNAJB2, DNAJB4, DNAJB6, DNAJC12, DNAJC16, DNAJC17, DNAJC18, DNAJC19, DNAJC21, DNAJC28, DNAJC4, DNAJC6, DNAJC7, DNASE1, DNASE1L1, DNM1, DNM1L, DNM2, DNMBP-AS1, DNMT1, DNMT3A, DNTTIP2,
DOCK2, DOCK7, DOK1, DOK6, DPCD, DPF1, DPH5, DPH5-DT, DPM1, DPP10, DPP3, DPP9, DPPA3P7, DPRXP3, DPY19L1, DPY19L2P3, DPY19L4, DPY30, DPYD, DPYSL2, DPYSL3, DQX1, DRAM1, DRC4, DRC8,
DRG1P2, DRG2, DROSHA, DSCAM, DSE, DSG1, DSG2, DST, DSTYK, DTD1, DTNA, DTWD1, DUS1L, DUS4L, DUSP10, DUSP13B, DUSP18, DUSP22, DUSP23, DYNAP, DZANK1, E2F5, EBNA1BP2, ECSIT, EDARADD,
EDRF1-AS1, EEA1, EEF1AKMT1, EEF1AKMT2, EEF1AKMT3, EEF1D, EEF1E1, EEPD1, EFCAB10, EFCAB13, EFCAB14, EFCAB5, EFCAB7, EFHC1, EFNA5, EFR3A, EFR3B, EGFLAM-AS1, EGR1, EGR3, EGR4, EHBP1, EHF, EHHADH, EHMT1,
EHMT2, EID2, EIF1AX-AS1, EIF2AK1, EIF2AK2, EIF2AK4, EIF2D, EIF3B, EIF3G, EIF4A2, EIF4ENIF1, EIF4G1, EIF5A, EIF6, ELAC2, ELF2, ELF3, ELL3, ELOVL6, ELP5, ELSPBP1, EMB, EMC3, EME1, EMID1,
EML1, EMSY, EMX2, EMX2OS, ENAH, ENDOD1, ENDOG, ENO2, ENPP1, ENPP3, ENSA, ENSG00000004866, ENSG00000111850, ENSG00000112541, ENSG00000115239, ENSG00000116957, ENSG00000120709, ENSG00000124224, ENSG00000126861, ENSG00000139323, ENSG00000141979, ENSG00000144455, ENSG00000145391, ENSG00000145979, ENSG00000151067,
ENSG00000151327, ENSG00000156273, ENSG00000159216, ENSG00000162699, ENSG00000164053, ENSG00000170089, ENSG00000170409, ENSG00000172014, ENSG00000176933, ENSG00000177738, ENSG00000177822, ENSG00000180071, ENSG00000180150, ENSG00000180189, ENSG00000180385, ENSG00000181222, ENSG00000181355, ENSG00000182057, ENSG00000182621, ENSG00000183911, ENSG00000183929, ENSG00000184220, ENSG00000186184, ENSG00000186268, ENSG00000186301,
ENSG00000187472, ENSG00000188002, ENSG00000188365, ENSG00000188460, ENSG00000188850, ENSG00000189089, ENSG00000196605, ENSG00000196826, ENSG00000197912, ENSG00000197943, ENSG00000198406, ENSG00000200198, ENSG00000200649, ENSG00000200708, ENSG00000202099, ENSG00000202360, ENSG00000203706, ENSG00000203709, ENSG00000204183, ENSG00000204860, ENSG00000205464, ENSG00000205488, ENSG00000205622, ENSG00000205794, ENSG00000206120,
ENSG00000206417, ENSG00000206832, ENSG00000212163, ENSG00000213032, ENSG00000213050, ENSG00000213160, ENSG00000213178, ENSG00000213204, ENSG00000213250, ENSG00000213344, ENSG00000213478, ENSG00000213574, ENSG00000213620, ENSG00000213857, ENSG00000213871, ENSG00000213877, ENSG00000214003, ENSG00000214027, ENSG00000214077, ENSG00000214322, ENSG00000214533, ENSG00000214646, ENSG00000214908, ENSG00000215296, ENSG00000215380,
ENSG00000215464, ENSG00000216710, ENSG00000216813, ENSG00000217195, ENSG00000217404, ENSG00000217557, ENSG00000219150, ENSG00000219284, ENSG00000219294, ENSG00000219298, ENSG00000219433, ENSG00000219507, ENSG00000219666, ENSG00000219681, ENSG00000220204, ENSG00000221514, ENSG00000222343, ENSG00000222460, ENSG00000223503, ENSG00000223562, ENSG00000223575, ENSG00000223635, ENSG00000223653, ENSG00000223669, ENSG00000223715,
ENSG00000223734, ENSG00000223812, ENSG00000223910, ENSG00000224031, ENSG00000224040, ENSG00000224069, ENSG00000224134, ENSG00000224195, ENSG00000224208, ENSG00000224341, ENSG00000224388, ENSG00000224436, ENSG00000224505, ENSG00000224692, ENSG00000224776, ENSG00000224899, ENSG00000224961, ENSG00000225094, ENSG00000225173, ENSG00000225226, ENSG00000225358, ENSG00000225447, ENSG00000225463, ENSG00000225549, ENSG00000225561,
ENSG00000225746, ENSG00000225787, ENSG00000225808, ENSG00000225839, ENSG00000226016, ENSG00000226056, ENSG00000226133, ENSG00000226230, ENSG00000226394, ENSG00000226443, ENSG00000226540, ENSG00000226580, ENSG00000226592, ENSG00000226595, ENSG00000226766, ENSG00000226803, ENSG00000226822, ENSG00000226864, ENSG00000226999, ENSG00000227073, ENSG00000227096, ENSG00000227242, ENSG00000227248, ENSG00000227307, ENSG00000227398,
ENSG00000227434, ENSG00000227492, ENSG00000227540, ENSG00000227543, ENSG00000227722, ENSG00000227776, ENSG00000227945, ENSG00000228089, ENSG00000228124, ENSG00000228144, ENSG00000228201, ENSG00000228211, ENSG00000228248, ENSG00000228323, ENSG00000228340, ENSG00000228593, ENSG00000228624, ENSG00000228782, ENSG00000228791, ENSG00000228817, ENSG00000228839, ENSG00000228956, ENSG00000229015, ENSG00000229201, ENSG00000229207,
ENSG00000229276, ENSG00000229281, ENSG00000229291, ENSG00000229324, ENSG00000229325, ENSG00000229388, ENSG00000229505, ENSG00000229612, ENSG00000229642, ENSG00000229672, ENSG00000229858, ENSG00000230003, ENSG00000230021, ENSG00000230039, ENSG00000230061, ENSG00000230124, ENSG00000230185, ENSG00000230212, ENSG00000230258, ENSG00000230310, ENSG00000230320, ENSG00000230323, ENSG00000230402, ENSG00000230415, ENSG00000230500,
ENSG00000230502, ENSG00000230658, ENSG00000230695, ENSG00000231210, ENSG00000231211, ENSG00000231245, ENSG00000231300, ENSG00000231310, ENSG00000231409, ENSG00000231566, ENSG00000231793, ENSG00000231837, ENSG00000231855, ENSG00000231920, ENSG00000231933, ENSG00000231947, ENSG00000231967, ENSG00000232098, ENSG00000232498, ENSG00000232608, ENSG00000232709, ENSG00000232789, ENSG00000232851, ENSG00000232857, ENSG00000233007,
ENSG00000233047, ENSG00000233211, ENSG00000233229, ENSG00000233235, ENSG00000233347, ENSG00000233487, ENSG00000233491, ENSG00000233590, ENSG00000233639, ENSG00000233664, ENSG00000233683, ENSG00000233848, ENSG00000233877, ENSG00000233915, ENSG00000234104, ENSG00000234121, ENSG00000234170, ENSG00000234175, ENSG00000234189, ENSG00000234345, ENSG00000234384, ENSG00000234425, ENSG00000234551, ENSG00000234558, ENSG00000234604,
ENSG00000234680, ENSG00000234683, ENSG00000234688, ENSG00000234690, ENSG00000234705, ENSG00000234775, ENSG00000235008, ENSG00000235020, ENSG00000235189, ENSG00000235196, ENSG00000235214, ENSG00000235338, ENSG00000235347, ENSG00000235354, ENSG00000235415, ENSG00000235432, ENSG00000235454, ENSG00000235532, ENSG00000235550, ENSG00000235554, ENSG00000235647, ENSG00000235910, ENSG00000235924, ENSG00000236008, ENSG00000236062,
ENSG00000236200, ENSG00000236255, ENSG00000236278, ENSG00000236333, ENSG00000236621, ENSG00000236658, ENSG00000236822, ENSG00000236911, ENSG00000237054, ENSG00000237170, ENSG00000237174, ENSG00000237252, ENSG00000237259, ENSG00000237265, ENSG00000237317, ENSG00000237319, ENSG00000237331, ENSG00000237453, ENSG00000237517, ENSG00000237609, ENSG00000237646, ENSG00000237704, ENSG00000237936, ENSG00000238045, ENSG00000238178
